# PP2A-mediated dephosphorylation of key metabolic factors

Organism: Homo sapiens
Source: Harmonizome dataset Reactome Pathways
Set type: pathway
Association: protein-pathway associations from curated pathways
Measurement: association by literature curation

Genes (7):
MLXIPL PFKFB1 PPP2CA PPP2CB PPP2R1A PPP2R1B PPP2R5D

Link: http://www.reactome.org/PathwayBrowser/#/R-HSA-163767
